Organism: Homo sapiens
Source: Human Protein Atlas

Genes (31):
- ADPGK (ADP dependent glucokinase)
- ALDOA (aldolase, fructose-bisphosphate A)
- ALDOB (aldolase, fructose-bisphosphate B)
- ALDOC (aldolase, fructose-bisphosphate C)
- BPGM (bisphosphoglycerate mutase)
- DHTKD1 (dehydrogenase E1 and transketolase domain containing 1)
- ENO1 (enolase 1)
- ENO2 (enolase 2)
- ENO3 (enolase 3)
- ENO4 (enolase 4)
- GAPDH (glyceraldehyde-3-phosphate dehydrogenase)
- GAPDHS (glyceraldehyde-3-phosphate dehydrogenase, spermatogenic)
- GCK (glucokinase)
- GPI (glucose-6-phosphate isomerase)
- HK1 (hexokinase 1)
- HK2 (hexokinase 2)
- HK3 (hexokinase 3)
- HKDC1 (hexokinase domain containing 1)
- OGDH (oxoglutarate dehydrogenase)
- OGDHL (oxoglutarate dehydrogenase L)
- PFKL (phosphofructokinase, liver type)
- PFKM (phosphofructokinase, muscle)
- PFKP (phosphofructokinase, platelet)
- PGAM1 (phosphoglycerate mutase 1)
- PGAM2 (phosphoglycerate mutase 2)
- PGAM4 (phosphoglycerate mutase family member 4)
- PGK1 (phosphoglycerate kinase 1)
- PGK2 (phosphoglycerate kinase 2)
- PKLR (pyruvate kinase L/R)
- PKM (pyruvate kinase M1/2)
- TPI1 (triosephosphate isomerase 1)

Gene class: Glycolysis
